Transcription factor: ZNF211 (zinc finger protein 211)
Species: Homo sapiens
Database: ChEA3 tissue library, circulatory
Content: genes co-expressed with the factor in samples of this tissue

Co-expressed genes (300):
NEK11, ZSCAN26, AC084219.2, ZNF256, ZNF416, ZNF337, LIPT2, TSGA10, OXSM, ATMIN, ZNF226, UNC50, ZNF32, TTC12, FUCA1, ZNF263, SERGEF, DNAI7, EEF1D, MKRN1, TOM1L1, ERMAP, OSBPL2, IGBP1, RMC1,
ZNF155, ALKBH3, IFTAP, PIH1D2, MOAP1, PARD3, ULBP1, ZNF622, PCGF1, C18ORF21, ZNF222, SARS1, DEPDC7, ISCU, RAB9A, ZNF607, ZNF350, TMEM81, TIGD7, RAB39B, ZNF134, ZNF18, ZNF491, ALKBH2, RPL17,
TXNRD3, CHCHD6, LRRC23, WDR45, ZSCAN21, SLC66A3, RNF20, VTI1B, AGA, EFHC2, ERGIC3, RP11-111K18.1, PRPF18, IQUB, NPRL2, AMZ2, ABHD5, SQOR, GPRASP2, ATG101, AURKC, TRMT11, ACOT4, ODAD4, ENTHD1,
ZKSCAN8P1, ZNF613, TBCB, ARHGEF25, BX255923.2, ZSCAN9, TNNI2, C3orf80, CTD-2331H12.5, PDCD6, NDUFB4P11, RP11-353N4.5, ZNF404, KRT18P5, WASHC2A, CFAP210, HSF2BP, ENKUR, PFDN5, IFT52, ZNF627, RP3-465N24.5, CATSPERE, ARHGEF35, RPL26,
ANKRA2, DYRK3, LCMT1, CNNM4, PAIP1, ZNF343, CNMD, ZKSCAN5, TPRA1, RP11-43F13.1, DHDH, COPRS, HEATR6, ZNF671, FAHD2CP, KCNE2, EGR4, IFT74, TMEM185A, IL26, ZSWIM2, TAF7, MROH6, TIGD6, TCP10L3,
TRIM80P, STX18, PPP4R4, ADPRM, MARS1, SLC27A2, SUPT3H, VMO1, ZNF845, OR2AT1P, HMGB3P7, AMD1P3, NBPF3, TRIM39, RP11-241F15.1, USF1P1, POT1, RP11-440D17.6, DLEU7, TLCD4-RWDD3, PSMD4, NF1P2, AC005363.9, OSCAR, CTB-161J7.1,
KEL, BBS12, AL109923.1, THEM7P, RP11-115N12.1, S100A6, CHMP2A, OPTN, IST1, NDUFAF4P1, BUD31, BBS9, MRPL40, PPFIBP2, SNUPN, H2AJ, SLU7, OR13D1, UQCRH, ATP2B2, IL20, ARMCX5, ZNF816, ASB13, ZNF132,
SLC35H1, DLGAP2, PRELID2P1, AC009502.1, TYW1, RPL23AP93, IRX2, CDIPTOSP, CGRRF1, SPAG6, OS9, OPLAH, FSBP, FAM133A, ZNF625-ZNF20, RP11-139K1.2, CFAP36, ANKRD20A17P, C22orf42, HDAC3, B3GNTL1P1, NDUFB10, CTD-2552B11.3, ATP6V1E2, NCR3,
PCDHB5, COMMD3, RPRM, RP11-767C6.1, FIG4, RP11-23B5.2, SEC63P2, POLR3GP2, CTD-2396E7.7, RP11-134L4.2, TMEM117, PKDREJ, PLEKHA3P1, SLC44A3, ELOCP21, RAET1M, RP1-96H9.5, GLT8D1, MTND1P5, MTND5P9, RPL7P53, CFAP144P2, CTBP2P1, TRAJ34, RP11-361M10.4,
PRPSAP2, IGHV1OR15-1, RP11-294C11.4, CTD-2207L17.1, PMS2P2, ZNF528, RPLP1P11, PIGG, TRAV4, KLHDC2, UXT, RP11-91J3.1, KRT8P12, RNASE3, SWT1, CDYL, UPK3A, PIP4K2C, UBAC1, NHLH2, AC008850.3, RPL39, RP11-119J18.1, AC026348.1, PPP2R3C,
IBSP, YPEL4, GSTM4, RP11-32B5.1, CFAP53, DNAJC12, ARHGEF5, TBC1D19, DOCK3, EXOC3, RP3-365I19.2, STX8, SNAP47, RP11-366I13.3, DCAF11, CFAP44, RAB32, ZNF311, SPIN3, SNTA1, THG1L, GUCY2D, IL10RB, RBMX2, TOMM20P2,
TMEM147, SAXO1, BCL2L2-PABPN1, ANKMY2, ADH5, STAC3, IZUMO3, FAM170B, OCSTAMP, MYRFL, DHX40, MTND6P11, RTF2, NR1H3, RP11-848P1.7, ELP2, ZNF101P1, MDH1B, PARN, USP50, RP11-456P18.2, SNHG28, RBP5, VN1R108P, MTRF1
